GO term: CCACCA tRNA nucleotidyltransferase activity
Species: Danio rerio
Database: Gene Ontology annotations
Description: Catalysis of the reaction: a tRNA with a 3' CCA end + 2 CTP + ATP = a tRNA with a 3' CCACCA end + 3 diphosphate.
Identifier: GO:0160016
Parent terms: is a cytidylyltransferase activity; is a catalytic activity, acting on a tRNA
Aspect: molecular function
Evidence codes: ISS sequence or structural similarity

Genes annotated directly (1):
- trnt1 (tRNA nucleotidyl transferase, CCA-adding, 1): enables, ISS
